microRNA set: adipose tissue development (GO:0060612)
Species: Rattus norvegicus
Database: miEAA, GO Annotations indirect mature

microRNAs (4):
rno-miR-378a-3p, rno-miR-134-5p, rno-let-7d-3p, rno-miR-338-3p
